NBPF14 (Homo sapiens): relations recorded in curated interaction databases

NBPF14 interacts with MYB (IntAct) [PMID 20195357]; NEK4 (IntAct/BioGRID) [PMID 25798074]; UBC (BioGRID) [PMID 23314748]; UBE3A (BioGRID) [PMID 32296183].